Organism: Homo sapiens
Source: Probes & Drugs

Targets (10):
- ALDH1A1 (aldehyde dehydrogenase 1 family member A1): biochemical pActivity 6.05
- AMPC: biochemical pActivity 5.25
- FBXO3 (F-box protein 3): biochemical pActivity 4.85
- FFP: biochemical pActivity 5.45
- KMT2A (lysine methyltransferase 2A): biochemical pActivity 4.55
- MAPT (microtubule associated protein tau): biochemical pActivity 4.82
- MEN1 (menin 1): biochemical pActivity 4.55
- REP: covalent; biochemical pActivity 5.01
- RORC (RAR related orphan receptor C): biochemical pActivity 4.88
- TGR: biochemical pActivity 4.55

Compound: PD234828
